Experiment (factor, PMID, method, cell type, species): MECOM 23826213 CHIPSEQ KASUMI MOUSE
Species: Mus musculus (genes given as human orthologs)
Database: ChEA3, literature ChIP-seq library
Content: genes bound by the factor in one published ChIP-seq study

Putative targets (1650):
RNF115 MOB2 PTGER3 WNT11 OCRL FCGR3A ARHGAP9 RAB27A GOLM1 CDC42EP1 RAMAC PRMT9 ACHE MTM1 TRIB1 TRIM8 KLHL18 MATR3 RNF19A LIMS1 ARHGAP4 MICAL1 CAPG HRC DENND2D
LNX2 CSF2RBP1 GAS2L3 PEX2 MOAP1 ITGAL BTBD9 AKNA PPP1CA GRK4 CORO1A MRE11 SLC44A2 PPP1R15B ITPRID2 LY6E RRAGB ENTPD5 DNM1L GSE1 NCF1 TUT7 CERS6 TGFB1 GFOD1
ARID5A POLR2H SMARCA2 MIA2 TK2 ARAP1 TBC1D13 TALDO1 HAUS3 NUDT3 NUP155 JUN CD160 CC2D1B NFE2 TNS1 RANBP10 SPCS3 F2RL2 CDK14 NFATC1 PDE6D PF4 CCNJL CBFA2T3
SCAF8 GLIPR1 ANKRD39 SDHAF1 PSMA6 CPD PFN3 LTO1 TAF13 HNRNPC ZNHIT6 NAGA CISH TMC8 ORAI2 SNUPN WDHD1 EXOC3 MAPK9 RAD54L MLLT11 PBX3 PODNL1 BACH1 DDIT4
LIX1L TEC PER2 GAPDH SRD5A3 SLC38A12 SEPHS2 IL12A MARK2 TMEM40 ROCK1 MCFD2 XK LFNG PHLPP1 CD86 UBXN1 GPSM3 PRDX6 CTDP1 SLC9A1 FAM53C PGLS HIVEP2 MCL1
ACOT7 CLN6 ROGDI DHX33 FUT7 MBNL1 LAPTM5 CD151 SLC19A2 DR1 TNFSF14 DENND4B RFX3 MOB4 CAPZA1 GALNT11 MROH1 TEX2 TGIF1 ESCO1 MBNL2 NOMO1 ACBD5 CTSC SLC33A2
SCARNA13 MOB1A ESRRA TTLL10 VPS26C PRKAG2 ABI2 PGGHG CCDC88B TUBA1C KCNA3 CREG1 MXI1 DENND4A SARAF HCLS1 TMEM179B SUGP1 ELK4 VAV3 RTKN PSAT1 DCUN1D2 ADGRE5 TNRC18
LRIG2 OSM CD180 MOB3C TNK2 IFITM3 CLTB SH2D3C NTNG2 PKM SLC34A3 CCDC106 POU4F2 D2HGDH MORC3 BRD9 PDE4DIP ARHGDIA ID1 ZDHHC14 CCNY RBP2 EXTL3 SERTAD1 TANK
VPS33B DOCK10 SAPCD1 SIT1 IRAK4 PHLDB3 DGKA TMX1 ITGA4 PDLIM2 ZC3HAV1 IPMK SLAMF1 RPP14 NOX1 TMEM176B SLC66A3 SLC9A8 ABCD4 PGLYRP1 GPD2 GNE OTOS ALOX5AP SLC2A9
PRR7 PTGIR RABEPK PLEK VKORC1L1 USP18 MYO9B MGST3 RGS18 HNRNPR THY1 RMDN1 ACAP3 PHF21A DNAJB4 TXN2 CD244 TTC39C CD69 EIF2AK3 NUPR1 MAPK1IP1L PARL GABPB1 PLEKHA2
WNK1 TNIK NLRP6 P2RX3 SOS2 AS3MT FKBP1A ARHGAP15 PBRM1 FES UBASH3A LRRC49 GRPEL1 ZYG11B ELOVL1 LY96 SLC39A4 ARHGEF6 MRPS16 TBC1D23 SPNS2 ACSL5 VASH1 MON1B NECAP2
JPX TMEM25 CD53 TRAFD1 PSD4 PARP16 NIPA1 ELOVL5 CAST AP4B1 PPP3CA CTSG SLC17A4 WDR13 SFT2D2 LIN54 PPP1R12C CALCRL PKN1 AGPAT5 RILPL1 MYO9A EDC3 CD37 NAP1L3
DMKN MALT1 FBXO7 HK1 TLR6 BTK GDPD1 DTWD1 SELENOW TLR2 TMEM63A GLIPR2 AP1M1 RHOH UBN1 DGKZ EVI2B CEBPD TAOK3 AMBRA1 ZSWIM3 WRNIP1 UNKL ST7 GBX2
INPP4A PPM1L PRDX1 KAT2B SLC12A6 GAB3 BID GNG2 IL1B MRTFA CDC42EP2 NDUFA6 CNPY3 ARPC5L SLBP CDK8 NFKB2 TRIM16 SLC25A30 TRABD OXNAD1 LY6G5B RTN4 NFKBIL1 STIMATE
MAPK14 SPNS1 TIAM1 CALHM2 SYNE1 YWHAG RNASE4 HNRNPL ITGB2 FEM1B S1PR2 LACTB2 CSRP1 SERPINB2 RASAL1 MYL6 PTGS1 DCLRE1C ADGRL1 FYRD1 SNX10 AFG3L1P ACYP1 GLRX FLI1
DCTN2 GGCT RBM39 TUBA1A NEAT1 KLF7 RNF41 PACS2 IRAG2 PPP6R3 XRCC4 BLTP3A L1CAM BIN3 ZMIZ1 RPS20 SIRAL1 GTF2B GIPR FUCA2 SLAMF9 NLRC4 SASH3 NOL6 CARM1
MICALL2 LYST KDELR2 CENPA FHL3 RBMX CNIH4 BBX CCL3 TREML1 RUFY4 TRA2A LANCL2 DCK OLR1 ASL MFSD12 KPNA4 CDC45 EML4 PTAFR RPL14 GET3 DGKD ARHGAP30
PGM2L1 PDP2 G3BP1 FKBP7 PTPRC UBE2F SPATA31D3 SLC6A6 ATM RPL27 KGD4 PGF IMPA2 GP9 FAM110A EDEM2 PACSIN2 ENTPD4 PLXDC2 GMFG ANGPTL4 DET1 GFM1 DLST H1-8
UBE2D1 ERCC6 MINDY1 ICAM1 SIAH2 NGDN F10 MCTP2 DERL1 WASF2 TRAPPC6B EBI3 ARHGAP31 PIK3R6 KCNAB2 GP5 B4GALNT1 PRAMEF8 TMEM64 MCM6 PMF1 TTBK2 ABCA3 TOMM5 KDM5C
CLN5 NUCB1 PFAS SPNS3 CSDE1 KANK3 RPE CLINT1 KLHL6 SCOC XPO1 MNT PRR13 ABCC5 GPR150 ST3GAL1 HEXIM1 NAPEPLD MED22 RRM2 TMEM59 SLC7A11 PAQR7 PSMB1 SKP2
ADGRG1 EDEM1 ADGRG5 PTPRN P2RY14 WDR44 SYF2 HSPA4L CCDC28B PLAC8 MGST2 HDHD3 CD52 G3BP2 RGS2 ASS1 STAB1 SIRPA CYTH1 UBE4B NOL4 KDM2B HDAC5 TOGARAM1 ARHGAP45
VPS37A MSL2 OAZ2 LGALS3BP BTG2 NFYA ANKRD44 LMO2 GAS2L1 SLC48A1 ZNF148 VWA5A RUSC1 TKFC DOHH OSBPL11 ITPK1 FBXL15 AFF1 TAOK2 PLA2G15 PRKCD PIK3CB CLN8 MTUS1
JDP2 CD93 PPM1J HAAO VAMP5 SCAMP2 NFATC2IP BTBD10 HEMGN WDR1 EBAG9 LENG1 SAMSN1 S100A10 TKT MYO1H MFSD2B SLC26A9 PCK2 TIMM8B HEATR5A LCP1 PPAN GPR132 KMT5C
SRXN1 CTBP1 LUC7L SEC31A EIF2AK1 MAPKAPK2 JMY FLNA CBL EYA2 TWF2 RICTOR QARS PPP2R5A FCGR2B EXTL2 BAZ1B POLD4 C5AR2 PRTN3 BIRC3 PKD1L3 UBXN7 RAB4A SLCO4C1
PHC2 ADCK5 TBC1D1 HPS5 SLC35H1 CIDEB DDB1 COPZ1 GGT5 VPS25 TRRAP PYCR2 MEX3B CSGALNACT2 SMC4 AFTPH CARS1 FCER1G ENTPD7 CRLF3 FBF1 LILRB4 DPF2 DESI1 CNTRL
LPCAT3 NPTN PIP5K1A DDX23 FURIN RPLP2 SH3BP1 JAM2 ATP6V1D PIGM KMT5A VIPAS39 ARPC5 CLEC12A SLC35E2A SNAP29 PRSS53 COX5A INCENP KRR1 H4C9 RELL1 MTHFD1L B4GALT3 ATP2B1
DIP2B EXOSC4 GOT2 CAB39L GTPBP4 PRDM1 HSPB9 MYO5A COPS7A ITPRIP SLA IER2 RNF130 APBB1IP RRAGA RFX1 LRRC25 ELMO1 GNAT2 RECQL ARL8A ACBD4 RNF13 EMD ITGA2B
MUS81 HNRNPF OPA3 PES1 DAPP1 SRGAP2 NADK CPAP FOXP1 NIN DIDO1 AMPD3 DSCR8 NFKBID ACTR3 SARS1 TBCD RAPGEF6 ANXA3 CARD9 KRTCAP2 PFKP ATP2C1 MYLIP LMNA
RPS6KA5 SLA2 P2RY1 C3AR1 ATF6 MOCOS TUBB6 ACAA2 TOPBP1 SLC36A4 DAGLB NOS1AP GPR55 PDCD4 TNFSF13B DEDD2 FGD3 CTPS1 PDCD6IP CAPN10 GADD45G MFNG RBBP5 VPS13B CLEC7A
NFE2L1 TSHZ1 NUS1 HCST ATP11B HACD3 GAS7 MSTO1 SRP9 CCDC134 TATDN2 SMPD1 TMEM140 TNFRSF21 SNORD17 SNX3 ACBD6 VEGFA RHOG MICU3 LIG4 PDHA1 CHKB ARL15 SRP19
RFTN1 TAC4 MTARC2 ANKRD54 VTI1B TMEM150B MEIS2 AKT2 SLF2 RAB43 PBXIP1 SLC38A1 TLE3 ARHGEF40 NAE1 GCNT2 DNLZ CXCR2 ITPR2 IL21R TMEM9 RNH1 CMTM3 EIF1B RAP2B
EXD2 PSIP1 MYH9 ATP5F1B ORAI1 NCOR1 ECT2 ATP8B2 RCOR1 F2R ZNRF1 TDG ADCK2 MSN LPXN RNF38 CHMP2B SQOR EP300 DDX21 NKG7 NUAK2 ISCA2 STAU1 ADAMTS13
CDKN1A GRIA3 GNG10 INPP1 AGAP1 COQ7 IRF5 PTPN7 HMGN5 PTPRVP CAP1 ITGAM PIK3C3 SETD1A TMEM120B MIR142 IL2RG MED4 VIM PCYT1B SLC9A9 BET1L ACOD1 NIPAL3 F11R
IFNE B3GNT2 FBXO38 OSBPL2 SERBP1 PPIF ALG12 CREM ASXL1 STAT5A SHMT2 HAMP MECOM BMP1 ETV3 BCL2L1 SETDB1 UBXN4 SLC29A2 VPS16 XYLT1 APPL2 FGF11 OGFRL1 P2RX4
INTS9 DMWD ZBTB5 DHRS7B DYNC1H1 RELT HDAC7 PYGL IGSF6 MUC20 LRWD1 SELENOM B4GALT1 RNF149 TMED5 C5AR1 PDCD10 B4GALT7 AMER1 TRIM11 CDK9 DIPK1A RPS6KA4 GRK5 RCSD1
NIT2 ARRB2 TRIM65 RAB8B ZNHIT2 SRF NSUN4 DPH3 PCED1A NFU1 CLK3 CCNDBP1 GFI1B BNIP2 NT5C3A SMARCA4 PALM2AKAP2 FAM3C WDR75 FAM107B BST1 SLAIN1 BLM ASAH1 ATP8B4
TNFRSF14 ERICH1 CYP11A1 MRPL47 MPHOSPH8 PRKD2 TPP2 MC1R LCP2 CDC16 NXPE3 HIRA GP1BA LY75 SCARB1 INTS1 RAB5C RNF145 PEAR1 RPAIN LRP8 TOP2B SAP30 DOK2 CXCL2
DCAF7 LBH PCYOX1L YBX3 AIFM2 SF3A3 INTS12 TMEM154 RIGI CSNK1G1 AP4E1 PSMC2 SLMAP BEST1 UGDH MED17 PLXNA4 MFN1 TNFRSF13B SLC15A3 CCPG1 ARF4 TNFRSF1A XRCC6 SENP2
CILK1 KCNK5 PROKR1 CLSTN3 MANBAL CCDC77 RRBP1 P2RY12 MPL TEF SCAND1 SDCCAG8 TMEM229B HS6ST1 DENND1C PROX1 NSD3 CXCL3 WWP2 FBXO42 N4BP2L1 TXNIP MYO1F ATP2A2 INPP5D
NRGN HYCC2 PLCL2 PCDH7 MYBL2 JPT2 BAZ2A NLRX1 EGFL7 RSU1 CNR2 MATN1 PRKG1 SSH1 PEX11B TES GPR174 FRMD4A H4C16 RSPRY1 RINT1 KEAP1 SSX2IP SHARPIN ATP6V0A1
NFKBIA NAA38 HTATIP2 HAVCR2 SLC2A6 STRADA CERK TOM1L2 DNTTIP2 SLC18A2 CYP4X1 PTP4A3 ATAD2 PPP1R16B BPTF INTS11 DUSP19 MRPL52 TCN2 ATG16L1 TCERG1 SPAG9 DNAJA3 CENPN PDIK1L
FRYL TMEM217 ADD1 RRP8 KLHDC2 PNKP UCK2 F2RL3 PLEKHO1 SYNJ2 PECAM1 RDH12 AFF3 DEF6 NRBP2 PTPN22 PIKFYVE TUSC3 MRM1 PIK3IP1 STIP1 TIPE2 TMEM41A TRAPPC9 WNT6
NIPSNAP2 TLN1 STIM2 LARP1B IFT80 TMCO1 PRSS58 SP1 RSBN1 ADCY7 LAPTM4A ATXN7L1 PTPN6 RGS1 SETD7 ANXA11 APH1A PIF1 OAT NRDC NRBP1 HSD17B11 RBM43 KAZALD1 PYCARD
OXCT1 KCNK6 PAQR8 PGAM1 CLASP2 ATP6V0A2 ASB1 BNIP3L PAFAH1B2 EIF4EBP1 VAMP8 CD82 SPHK2 NWD1 UBR2 MTF1 PIK3CG GLS UBR4 WNT10B RGL2 RNF125 KLF1 H4C14 CSF2RB
SYK PIK3CD NCF4 DNAJC10 RAN CDK19 FBXO33 RIMBP3 FOSL2 ITGB3 UPP1 UGCG SIGLEC5 ZSCAN21 KRI1 RALB PSEN1 AQP9 HK2 RPL7L1 LITAF P2RX7 VAT1 FKBP15 DGKG
PTPRS CNNM4 BZW2 CPEB2 CLEC4D TPCN1 CDKN1B NRM ZEB2 RBM3 PRKCQ SGSM3 MINDY2 GNGT2 TM6SF1 DNASE1L3 GBF1 TMEM198B SHOC2 ADAM10 MYCT1 KIF23 ICAM4 PINX1 MOSPD3
IVNS1ABP AGFG1 OSBPL8 MBOAT7 LIMK2 RAB11A CPNE2 SEC14L2 SLC9A6 PLD3 KCNE3 SPN HMG20A IFIH1 MTMR1 PML API5 BRI3BP SLC43A1 NAPSA CCRL2 STAP1 ZDHHC15 GET4 PRPF18
SLC46A3 SMAD1 TXNRD3 ETV6 BORCS5 NCF2 SPAST REXO1 NEDD9 TSPO MBD5 TNFAIP2 HTT RNF181 WWP1 SCARNA2 RSF1 FKBP1B LGALS9 SLAIN2 DOK3 SKAP2 NDRG1 CHCHD5 MIR150
LRRFIP1 EIF4E2 RNASE6 ITM2C FBXO6 SLFN5 SLC1A4 TRIM56 DNAJB6 RREB1 COASY IL3RA ZFPM1 NCOA4 FBXO28 RASSF3 OVGP1 PIP4K2A UBE2V1 STAT6 ADAP1 TMCC2 POLK NUCB2 LSM6
PI16 SLC8B1 NRROS ERLIN1 TNFAIP3 TMOD3 UNC13A TIMELESS SNAP23 CCT3 PREB RAD52 RAB11B FLNB BRAF RAP1B CCDC15 DENND5A POLR2A CDC14A INO80B PLIN3 GATD1 SLC24A5 CCDC97
PPP1R15A YWHAZ ALDH2 RABGEF1 SLC25A24 CCM2 RAP1GDS1 RIPOR2 MAN2C1 TOMM40 GOLIM4 PTGER4 ODAD4 FBXL14 TRAPPC10 TEX261 TOMM20L MPP4 MRI1 GPR84 RPL39 ALDH3B1 PIGV CYRIB TMEM141
TSPAN32 HEG1 BLTP3B BCO2 MTDH MRO TIMM10B SOCS1 EAF1 CD274 TBC1D15 RCN1 IFT27 PLA2G4A ADD3 MIR223 C2CD2 CKS2 CCT7 ESYT1 IRF2BP2 ACTR10 PPP1R14B STARD3NL CD84
COPS9 DVL2 PSTPIP1 ZFP1 F5 AACS TSPAN4 DNM2 ITGB7 UNC13D TMEM50B UVRAG IRF7 CLIP1 ARL6IP5 CUTC DCAF12 BTF3L4 DCLRE1B UBALD1 PHETA2 SERPINB10 TRIM58 ZFYVE16 RAC2
SYPL1 DEPDC1B PPIP5K2 STK10 MARS1 SGSH CBFB ASIC4 OSBP ASCL4 ECH1 TXK IKZF4 GPR162 NUP54 OSTM1 ANXA2 RASSF2 PXK RAB3GAP2 SLC45A4 PTS SMAD7 ING4 IFI27L1
ABHD4 FGL2 RIPK3 VPS13C VCAN PTBP3 B9D2 STX7 ERO1A ARHGDIB AGPAT2 TENT5C RALY CHTF8 SCAMP4 DENND1A GNA15 ARHGAP26 ZC3H12B WDFY4 TSPYL3 TNFRSF9 MAP3K5 TAB2 ACSL4
ABHD10 RPS27L CTSE GAPVD1 MED7 STXBP5 THAP6 IL10RA LEPROTL1 VOPP1 FLAD1 CLN3 CD200R1 PLVAP CCDC157 FAR1 LAIR1 UBLCP1 MOCS1 POLD3 KLRD1 KIF22 MOB3A CIAO2A RGS14
HSPBAP1 CRLF2 MYO1C SMAP1 AHDC1 CTSL ZFP62 MEF2A PIAS2 SNCA ALG10B CLIC1 LRP12 ARL6IP1 UBE2Q1 TMOD1 IGFBP4 KIFC3 LTB4R CCDC12 POLM BTBD19 RARS1 RASGRP2 AMPD2
PAWR DCTN6 RGS7BP TSPAN31 CXXC1 ADAM17 GBP3 HELQ SLC7A7 IDNK AKAP8 SGK1 DBNL GALNT6 CERS5 RASGRP4 CENPW KAT6B SLC25A35 AFG1L TICAM2 RFFL IL6 TFR2 LSM14A
UCP2 TSC22D4 HERPUD1 ACAT1 GPR19 SLC39A8 GPR108 PLEC RASA3 TCP11L1 TSPAN3 REL ATP2A3 EIF3C FLCN SLC68A1 FYN SP2 CHST11 MAK16 TMEM71 CYBA MARS2 IMPDH1 IL10
PSMD12 STAT1 DUSP2 RBBP8 LRCH4 TOP3B PRKAG1 ALKBH6 ARL11 CEP350 PRRC2B PDZD8 ANKFY1 UBE2W ZFR KLHL42 PRKAR2B SOAT2 SLC30A7 RNU11 ADAMTS3 PLXNB3 IL18RAP UAP1L1 ZNHIT1
ARL4A CSK SLC37A1 GPR18 MCUB POLI JPT1 LDHA B4GALT4 FBXO36 FERMT3 TRIM35 SHOX2 TMEM209 SRGN GTPBP8 AP2A1 PPP1R18 NCEH1 RIT1 ARID3A MAP4K1 ESYT2 JUNB JADE2
PLEKHO2 GPRASP1 UQCRC2 TNFSF10 VAMP4 P2RX1 DUSP6 SIN3A FTH1 TCEA2 SIPA1L1 NPY5R ACAP2 LTB SLC25A37 SEC11C SELL USF2 TGM1 CYFIP2 DHRS7 CASP2 JMJD1C ANGPT1 ACOT8
WDR37 FAM161B PACC1 UACA INSL6 NUP210 LRP10 CSF1R GNB1L STT3A PRKCSH VPS26B IKBKE ATP8A1 ARHGAP25 CSF3R MAX ZBTB24 MYCBP2 SH2B2 TPRKB SLC25A25 FBH1 HTR2A NKTR
RAP1A PSPH KCNQ5 WBP1 ARMCX1 HMGB3 METTL6 ITSN2 TSLP POPDC2 UBA7 TESC KRIT1 TIA1 UNC119 LYL1 CLEC4E PEX26 IER5 ZBTB41 TRIM33 SH2B3 SIGMAR1 TNF TRAK2
CRBN TOMM6 NXN MYH10 VGLL4 MYO1G RUNX3 SRSF1 TTPAL RNASEL PAM16 ARHGEF1 ST14 EVI5L ARAF ANKHD1 TXLNG CLASP1 HIPK2 RAB5B APRT PKIG HBP1 B3GNT7 ISY1
P4HA1 TARS3 SLC14A1 RNF166 OBI1 ST8SIA4 CCDC88C CD24 IPO7 KCTD21 H2BP2 SND1 CSTF3 YARS1 THAP1 B2M TRAPPC3 UBXN8 VEZF1 DPP8 SACK1D NCKAP1L ARFGEF1 MCMBP ANP32E
